# Skin - Not Sun Exposed (Suprapubic) Female 30-39

Organism: Homo sapiens
Source: Enrichr library GTEx Tissues V8 2023
Set type: genes expressed above or below average in a tissue or tissue sample
Resource: https://gtexportal.org/home/

Up-regulated or higher (100):
AADACL2, ABCA12, ABHD12B, ACAD9, ACER1, ADGRF4, AHNAK2, ALOX12B, ALOXE3, ARSF, ATP6V1C2, BLMH, BNIPL, BPIFC, C1orf74, C3orf52, CALML5, CARD18, CDHR1, CDX4, CERS3, CHP2, CLDN1, COL17A1, COL7A1,
CPA4, CST6, CTSV, DNASE1L2, ELOVL4, EPHX3, FGFR3, FLG2, GAN, GJB3, GJB4, GPRIN2, HOPX, HR, IFFO2, IL20RA, IL20RB, KCNJ18, KCNK7, KLF4, KRT77, KRT80, KRTAP4-8, KRTAP5-10, KRTAP5-11,
KRTAP5-8, KRTAP9-1, KRTAP9-6, KRTAP9-7, KRTDAP, KY, LAMB4, LGALS7B, LGALSL, LIPK, LIPM, LIPN, LRIT2, LY6G6C, LYPD5, LYPD6B, MFSD2A, NIPAL4, NKPD1, OR5P2, OVCH2, OVOL1, PKP1, PLA2G2F, PLA2G4F,
PNPLA1, POU2F3, PPP1R14C, RORA, SDR9C7, SERPINB5, SLC10A6, SLC46A2, SPINT3, SPTLC3, SPTSSB, TAS1R2, TCHHL1, TET3, TMPRSS13, TNS4, TREX2, UGT3A2, WEE1, WFDC5, WNT16, XCR1, XG, XKRX, ZNF273
